Abnormal Aorta Elastic Tissue Morphology MP:0009862
Mus musculus, Enrichr library MGI Mammalian Phenotype Level 4 2024

Set type: genes associated with a phenotype
Resource: http://www.informatics.jax.org/

Genes (11):
Acadm Acta2 Col1a1 Col3a1 Efemp2 Eln Emilin1 Fbn1 GULOP Lox Poldip2
